Compound: levosimendan
Species: Homo sapiens
Database: DrugCentral

Targets (4):
- PDE3A (phosphodiesterase 3A): enzyme
- TNNC1 (troponin C1, slow skeletal and cardiac type): opener; mechanism of action; pKd 3.155; cytosolic other
- KCNJ11 (potassium inwardly rectifying channel subfamily J member 11): ion channel
- KCNJ8 (potassium inwardly rectifying channel subfamily J member 8): ion channel
